Organism: Mus musculus
Source: MSigDB 2026.2.Mm, GO biological process

Members (16):
Angptl3, Coq2, Coq3, Dysf, Fabp1, Gk, Gk2, Gk5, Got1, Gpd2, Lep, Myof, Pck1, Pgp, Scp2, Tkfc

Gene list: GOBP_GLYCEROL_METABOLIC_PROCESS
glycerol metabolic process
Exact source: GO:0006071
